virus receptor activity
Escherichia coli K-12, Gene Ontology annotations

Combining with a virus component and mediating entry of the virus into the cell.

Identifier: GO:0001618
Synonyms: viral receptor activity
Parent terms: is a exogenous protein binding
Aspect: molecular function
Evidence codes: IDA direct assay

Genes annotated directly (2):
- lamB (maltose outer membrane channel/phage lambda receptor protein): enables, IDA PMID:16489764
- ompC (outer membrane porin C): enables, IDA PMID:30463036
